# GO0008360 regulation of cell shape

Organism: Rattus norvegicus
Source: miEAA, miRWalk GO mature

microRNAs (1):
- rno-miR-122-5p
